Gene list: cutaneous photosensitivity
Species: Homo sapiens
Database: Harmonizome dataset GWASdb SNP-Phenotype Associations
Description: An increased sensitivity of the skin to light. Photosensitivity may result in a rash upon exposure to the sun (which is known as photodermatosis). Photosensitivity can be diagnosed by phototests in which light is shone on small areas of skin. (Human Phenotype Ontology, HP_0000992)
Link: http://jjwanglab.org/gwasdb/gwasdb2/gwasdb2/go_trait/HP:0000992
Set type: phenotype
Association: gene-phenotype associations by manual GWAS curation
Measurement: genetic association by data aggregation from genome-wide association and other genetic association studies

Genes (36):
HERC2 AFG3L1P MC1R ZNF276 DPEP1 SPATA33 OCA2 SPIRE2 FANCA CDK10 CHMP1A PRDM7 DBNDD1 ANKRD11 IRF4 TYR CPNE7 SPG7 DRC4 CENPBD1P SPATA2L SLC24A4 ZNF778 SLC45A2 TCF25
PIGU NCOA6 GRM5 TPCN2 EIF6 ACSF3 PRDM15 PPARGC1B ZNF18 M6PR DLGAP1
